Organism: Homo sapiens
Source: Harmonizome dataset GWASdb SNP-Phenotype Associations
Set type: phenotype
Association: gene-phenotype associations by manual GWAS curation
Measurement: genetic association by data aggregation from genome-wide association and other genetic association studies

Genes (13):
- CRTAM (cytotoxic and regulatory T cell molecule)
- RASGRF2 (Ras protein specific guanine nucleotide releasing factor 2)
- SDK1 (sidekick cell adhesion molecule 1)
- LINGO2 (leucine rich repeat and Ig domain containing 2)
- PVT1 (Pvt1 oncogene)
- SLC7A14 (solute carrier family 7 member 14)
- THRB (thyroid hormone receptor beta)
- PLGRKT (plasminogen receptor with a C-terminal lysine)
- MMP14 (matrix metallopeptidase 14)
- CEP350 (centrosomal protein 350)
- ADAMTS2 (ADAM metallopeptidase with thrombospondin type 1 motif 2)
- ETV1 (ETS variant transcription factor 1)
- SHC4 (SHC adaptor protein 4)

Gene set: malignant mesothelioma
A cell type cancer that has_material_basis_in mesothelial tissue. (Human Disease Ontology, DOID_1790)
Link: http://jjwanglab.org/gwasdb/gwasdb2/gwasdb2/go_trait/HP:0100001
